Large basal ganglia
Homo sapiens, Human Phenotype Ontology gene annotations

Increased size of the basal ganglia.

Identifier: HP:0007048
Parent terms: is a Abnormal basal ganglia morphology

Genes with this phenotype in their diseases (3):
- ATR (ATR checkpoint kinase): Seckel syndrome 1 (OMIM:210600)
- TUBB3 (tubulin beta 3 class III): Cortical dysgenesis with pontocerebellar hypoplasia due to TUBB3 mutation (ORPHA:300570, occasional)
- ZEB2 (zinc finger E-box binding homeobox 2): Mowat-Wilson syndrome due to monosomy 2q22 (ORPHA:261537, occasional); Mowat-Wilson syndrome due to a ZEB2 point mutation (ORPHA:261552, occasional); Mowat-Wilson syndrome (OMIM:235730, very rare)
